endosome to pigment granule transport
Homo sapiens, Harmonizome dataset GO Biological Process Annotations 2025

The directed movement of substances from endosomes to pigment granules. (Gene Ontology, GO_0043485)

Link: http://amigo.geneontology.org/amigo/term/GO:0043485
Set type: biological process
Association: gene-biological process associations from curated gene annotations
Measurement: association by literature curation

Genes (9):
BLOC1S5, RAB32, AP3D1, RAB38, BLOC1S3, AP1M1, AP1G1, BLOC1S6, CD63
